CSNK2A3 (casein kinase 2 alpha 3)
Homo sapiens, KEA3, STRING.bind library

Content: physical partners from STRING

Interacting proteins (55):
A1BG-AS1, ARAF, BRAF, CHD1, CSNK2A1, CSNK2A2, CSNK2B, CTR9, DHX15, DHX32, DHX33, DHX37, DQX1, DVL1, DVL2, DVL3, FCF1, HEATR1, IMP3, IMP4, KRR1, KSR1, KSR2, LRIT1, LRIT3,
MPHOSPH10, MTOR, NOL6, PDCD11, PNO1, PPCDC, PPP2R1A, PPP2R1B, PPP4R1, PRP4K, PWP2, RAF1, RPS9, RRP36, RRP7A, SSRP1, SUPT16H, TBL3, UTP11, UTP14A, UTP14C, UTP15, UTP18, UTP4, UTP6,
WDR3, WDR36, WDR43, WDR46, WDR75
